familial melanoma
Danio rerio, Alliance of Genome Resources disease annotations

Identifier: DOID:6846
Synonyms: CMM; DNS; hereditary cutaneous melanoma; hereditary dysplastic nevus syndrome; MLM
Parent terms: is a melanoma; is a skin melanoma
Evidence codes: IEA electronic annotation

Associated genes (10):
- braf (B-Raf proto-oncogene, serine/threonine kinase): implicated via orthology, IEA based on BRAF (Hsa)
- cdk4 (cyclin dependent kinase 4): implicated via orthology, IEA based on CDK4 (Hsa)
- cdkn2 (cyclin dependent kinase inhibitor 2): implicated via orthology, IEA based on CDKN2A (Hsa)
- mc1r (melanocortin 1 receptor): implicated via orthology, IEA based on MC1R (Hsa)
- mitfa (melanocyte inducing transcription factor a): implicated via orthology, IEA based on MITF (Hsa)
- mitfb (melanocyte inducing transcription factor b): implicated via orthology, IEA based on MITF (Hsa)
- pot1 (protection of telomeres 1 homolog): implicated via orthology, IEA based on POT1 (Hsa)
- stk11 (serine/threonine kinase 11): implicated via orthology, IEA based on STK11 (Hsa)
- tert (telomerase reverse transcriptase): implicated via orthology, IEA based on TERT (Hsa)
- xrcc3 (X-ray repair complementing 3): implicated via orthology, IEA based on XRCC3 (Hsa)
